# GOMF_TRANSFERASE_ACTIVITY_TRANSFERRING_NITROGENOUS_GROUPS

Organism: Homo sapiens
Source: MSigDB 2026.2.Hs, GO molecular function

transferase activity, transferring nitrogenous groups

Members (26):
- AADAT (aminoadipate aminotransferase)
- ABAT (4-aminobutyrate aminotransferase)
- ACCS (1-aminocyclopropane-1-carboxylate synthase homolog (inactive))
- ACCSL (1-aminocyclopropane-1-carboxylate synthase homolog (inactive) like)
- AGXT (alanine--glyoxylate aminotransferase)
- AGXT2 (alanine--glyoxylate aminotransferase 2)
- BCAT1 (branched chain amino acid transaminase 1)
- BCAT2 (branched chain amino acid transaminase 2)
- BLVRB (biliverdin reductase B)
- CISD1 (CDGSH iron sulfur domain 1)
- GAPDH (glyceraldehyde-3-phosphate dehydrogenase)
- GFPT1 (glutamine--fructose-6-phosphate transaminase 1)
- GFPT2 (glutamine--fructose-6-phosphate transaminase 2)
- GOT1 (glutamic-oxaloacetic transaminase 1)
- GOT1L1 (glutamic-oxaloacetic transaminase 1 like 1)
- GOT2 (glutamic-oxaloacetic transaminase 2)
- GPT (glutamic--pyruvic transaminase)
- GPT2 (glutamic--pyruvic transaminase 2)
- KYAT1 (kynurenine aminotransferase 1)
- KYAT3 (kynurenine aminotransferase 3)
- MGAT4A (alpha-1,3-mannosyl-glycoprotein 4-beta-N-acetylglucosaminyltransferase A)
- NOS1 (nitric oxide synthase 1)
- OAT (ornithine aminotransferase)
- PIGK (phosphatidylinositol glycan anchor biosynthesis class K)
- PSAT1 (phosphoserine aminotransferase 1)
- TAT (tyrosine aminotransferase)

Exact source: GO:0016769
